Organism: Homo sapiens
Source: Harmonizome dataset GO Biological Process Annotations 2015
Set type: biological process

Genes (64):
- ARNT (aryl hydrocarbon receptor nuclear translocator)
- BMP4 (bone morphogenetic protein 4)
- RICTOR (RPTOR independent companion of MTOR complex 2)
- VEGFA (vascular endothelial growth factor A)
- KDR (kinase insert domain receptor)
- CAV2 (caveolin 2)
- SEMA5A (semaphorin 5A)
- JUN (Jun proto-oncogene, AP-1 transcription factor subunit)
- FGFR3 (fibroblast growth factor receptor 3)
- PDCL3 (phosducin like 3)
- SCG2 (secretogranin II)
- AGGF1 (angiogenic factor with G-patch and FHA domains 1)
- PLXNB3 (plexin B3)
- PDCD6 (programmed cell death 6)
- BMP2 (bone morphogenetic protein 2)
- CCR3 (C-C motif chemokine receptor 3)
- PGF (placental growth factor)
- ZNF580 (zinc finger protein 580)
- F3 (coagulation factor III, tissue factor)
- NF1 (neurofibromin 1)
- CXCL12 (C-X-C motif chemokine ligand 12)
- CYBA (cytochrome b-245 alpha chain)
- PRKD1 (protein kinase D1)
- TGFBR1 (transforming growth factor beta receptor 1)
- BMP6 (bone morphogenetic protein 6)
- ACVRL1 (activin A receptor like type 1)
- HTR2B (5-hydroxytryptamine receptor 2B)
- CCL26 (C-C motif chemokine ligand 26)
- FLT4 (fms related receptor tyrosine kinase 4)
- EGFL7 (EGF like domain multiple 7)
- WNT2 (Wnt family member 2)
- ARG1 (arginase 1)
- PPP1R16B (protein phosphatase 1 regulatory subunit 16B)
- LRG1 (leucine rich alpha-2-glycoprotein 1)
- CCL2 (C-C motif chemokine ligand 2)
- ECM1 (extracellular matrix protein 1)
- FGF2 (fibroblast growth factor 2)
- BMPR2 (bone morphogenetic protein receptor type 2)
- MYDGF (myeloid derived growth factor)
- GDF2 (growth differentiation factor 2)
- ANG (angiogenin)
- HMGB2 (high mobility group box 2)
- CCL11 (C-C motif chemokine ligand 11)
- NRARP (NOTCH regulated ankyrin repeat protein)
- VASH2 (vasohibin 2)
- NRP1 (neuropilin 1)
- PROX1 (prospero homeobox 1)
- NRP2 (neuropilin 2)
- AKT1 (AKT serine/threonine kinase 1)
- PDGFB (platelet derived growth factor subunit B)
- EGR3 (early growth response 3)
- CDH13 (cadherin 13)
- RPTOR (regulatory associated protein of MTOR complex 1)
- HIF1A (hypoxia inducible factor 1 subunit alpha)
- NR4A1 (nuclear receptor subfamily 4 group A member 1)
- CCL24 (C-C motif chemokine ligand 24)
- THBS4 (thrombospondin 4)
- ITGB3 (integrin subunit beta 3)
- PRKD2 (protein kinase D2)
- WNT5A (Wnt family member 5A)
- PRKCA (protein kinase C alpha)
- MTOR (mechanistic target of rapamycin kinase)
- TEK (TEK receptor tyrosine kinase)
- VIP (vasoactive intestinal peptide)

Gene set: positive regulation of endothelial cell proliferation
Any process that activates or increases the rate or extent of endothelial cell proliferation. (Gene Ontology, GO_0001938)
Link: http://amigo.geneontology.org/amigo/term/GO:0001938
